SNORD35A (Homo sapiens): relations recorded in curated interaction databases

SNORD35A interacts with RNA28S5 (IntAct) [PMID 27184079]; SIRT7 (BioGRID) [PMID 26867678].